# immunodeficiency 47

Organism: Homo sapiens
Source: Alliance of Genome Resources disease annotations
Evidence codes: IAGP association of genotype and phenotype

A primary immunodeficiency disease characterized by liver dysfunction, recurrent bacterial infections, hypogammaglobulinemia, and defective glycosylation of serum proteins that has material basis in hemizygous mutation in the ATP6AP1 gene on chromosome Xq28.

Associated genes (1):
- ATP6AP1 (ATPase H+ transporting accessory protein 1): implicated, IAGP

Identifier: DOID:0112002
Synonyms: ATP6AP1-RELATED DISORDER; CDG2S; CDG IIs; CDGIIs; congenital disorder of glycosylation, type IIs; IMD47
Parent terms: is a congenital disorder of glycosylation type II; is a X-linked recessive disease; is a primary immunodeficiency disease
